Organism: Homo sapiens
Source: Harmonizome dataset Pathway Commons Protein-Protein Interactions
Set type: interacting protein
Association: protein-protein associations from low-throughput or high-throughput protein-protein interaction data
Measurement: association by data aggregation

Genes (516):
SATB1, HNRNPDL, RPS15A, HMGA1, CSNK2B, SLX4, SNRPB2, ZNHIT3, TMED2, POLR1A, MRPL41, POP1, SRP9, DDX3X, UTP14A, RPS29, NARS1, HNRNPR, HSPA1B, SPATS2, RPL8, MRPS21, TBC1D4, DAP3, SNRNP200,
RPS2, ZNF326, CAVIN1, C1QBP, SOX15, NOP14, RBM26, LARP1, IARS1, LYAR, RFC1, ANKRD17, CPSF2, RPS9, PRPF6, HNRNPA0, MPHOSPH10, ATAD3A, RPL15, HOXC9, SGPL1, WDR43, MRPS18B, POLR2E, HNRNPUL1,
PKP3, RPS8, DKC1, NOP53, DHX30, NAA38, TK1, EMG1, ZC3HAV1, NAP1L1, SERBP1, PABPC1, TUBB, NOM1, PRKDC, SLC27A2, RPS3, CHCHD1, MRPL9, RPS28, HNRNPAB, AZU1, RPL17, CUL3, G3BP2,
EIF3A, EFTUD2, NRDC, YBX1, PRPF3, CPT1A, HNRNPK, THRAP3, HNRNPL, MRPS14, CNP, MYBBP1A, DDX54, GNL3, DDX21, ZC3H4, GFM2, UTP23, RPL27, PDCD2L, CAVIN3, PRPF19, MAGT1, RPL3, MRPS26,
HP1BP3, SLC5A3, PPP1R10, UBC, FARSB, SSB, SSR4, MATR3, DDX5, DPY30, PNO1, EPRS1, TARBP2, MRPL18, RPL36, EXOSC5, RPSA, GPN3, SF3B1, HADHA, RPS17, DDX27, RRP12, MTDH, UBA52,
RBM42, RPS25, PTCD3, FTSJ3, RBM14, CIRBP, PIN1, EPB41L3, DEPDC7, HMGB3, YBX3, TRMT112, CSNK2A1, RARS1, PINX1, SNRPA1, KCTD12, HNRNPA2B1, SLC3A2, DDX6, RPL23, RPN1, SNRPD1, COIL, UBR5,
RPL4, RPL38, MPG, MRPS17, RPS4X, RTCB, MARS1, SLC25A3, DARS1, USP10, ADARB2, PLK1, GTF3C1, LRRC59, GFM1, CDC42, HSPA9, G3BP1, RRBP1, HNRNPH1, RPA2, NSUN2, SNRPN, FAR1, ZNF282,
NOP9, ALYREF, TJP1, SNRPD3, MRPL12, PUF60, NOP58, RPS27, NIPSNAP1, PES1, ASPH, RNF138, RPA1, BMS1, HMGB2, KPNA6, NAT10, MGME1, PNKP, RPL26L1, LIG3, ELAVL1, MRPS7, PLS3, ATP5F1D,
FUS, RPL21, RPL19, MSH3, ESF1, ATP5F1C, RPL31, TSLIG3B, SNRPE, DHCR24, HNRNPA1, POLR3D, HOXB9, SDE2, SRPRB, TSR1, USP39, RPL7A, RPS3A, HADHB, PSIP1, EPB41L1, MRS2, TARDBP, AIMP2,
RBM15, UFL1, RFC2, PLCD3, NOC2L, SART1, IGF2BP3, PAXIP1, TAF15, ATG7, MTREX, RPA3, ZFP91, NOA1, U2AF2, KHSRP, POLR2G, RPL23A, MRPS11, DDRGK1, CSTF3, MCM3, GNL2, SRSF11, AKAP1,
MRPS16, TRIM28, TTLL12, RPL35, WRAP53, CTSG, TMED4, ATP5F1A, SREK1, SYNE1, SFPQ, GTF3C5, RANGAP1, DNAJC9, MOGS, MICU2, DMWD, DAZAP1, FOXK1, SF3B2, RPL5, AASDHPPT, RPL18, CPSF6, KPNA1,
TFB2M, XRCC5, TGS1, BCAS2, RUVBL2, LARP7, SLIRP, RPS26, ERI1, PUS1, RFC4, C11orf58, RPS11, TMED9, MRPS12, MRPS23, NOLC1, ATP5PD, BCLAF1, RPS18, MSH2, NSD2, GYS1, POLG, CTTN,
TRMT61A, CTCF, HCFC1, SSBP1, LYZ, SET, SNRPC, MRPS9, SMU1, LARP4, RPS7, RSL1D1, NUFIP1, RPL26, NOC4L, TCOF1, RPS12, PTBP1, PPP2R2D, SLTM, IGF2BP2, H1-5, MRPS31, SNRPB, PSME3IP1,
NUP93, NOP56, KPNB1, BYSL, POLRMT, HNRNPD, ESYT1, RPL6, CPSF1, UTP3, CUL1, NUCLEOLIN, TUFM, CKAP4, AKAP11, TIAL1, HNRNPM, RBM39, RPS15, IPO5, TOP1, GNPAT, LAMA5, ILF2, ZNF787,
CMSS1, ILF3, RBMS1, SNRPD2, ZCCHC3, XRCC6, SDAD1, MRPS27, SNU13, EWSR1, TARS2, AIMP1, PRPF31, RPS24, TRMT6, FIP1L1, ANXA2, TMED10, HNRNPC, HACD3, ZNHIT6, SUB1, DDX1, RFC5, NHP2,
MRPS28, DHX9, IK, IQGAP1, GPHN, DDX28, CNN3, HPSE, RTRAF, SART3, SLC1A3, AHCYL2, NOP16, RALY, POLR1C, POLR1G, DRAP1, HDLBP, H1-10, DNAJC13, HSPA8, DDX56, CWC15, H4C6, MRPS15,
DDX18, HNRNPF, EIF2S3, RUVBL1, MEPCE, FGFBP1, PARP1, HNRNPU, HNRNPUL2, REPIN1, MRPL58, H1-3, MRPL42, CAPRIN1, SNRNP70, PNPLA6, LRPPRC, RNASE3, MICU1, FMR1, RNH1, HMGB1, NOP10, DDX47, DDX17,
MARK2, NCAPD3, RBM3, EIF2S1, PEX5, DHX15, PRPF4, NONO, QARS, GTPBP10, XRN2, PLRG1, RPL27A, RPL24, FXR1, SLX1B, CHEK1, POLR3A, SF3B3, RFC3, ALKBH2, FUBP1, SYNCRIP, RPS14, PPP2R2C,
RPS23, RPS13, CDC5L, MRPL15, SCRIB, HARS2, MNDA, FBL, DR1, AKAP8, RPS10, RRP9, EXOSC6, GRWD1, UBE2O, MCM5, NOC3L, URB1, GTF3C2, EIF3E, POLR3B, RBMX, RNF2, GAR1, HNRNPA3,
POLR3F, ESYT2, PRMT1, RPL32, UBA5, TFAM, POU2F1, DDX24, HEXIM1, MRPL44, CCDC86, RPS6, FAM120A, DDOST, KARS1, SRP14, FTO, XRCC1, POLR3C, PABPN1, LARS1, PUM3, RBM19, GTF2I, EIF3C,
RAD54L2, PPM1G, SUMO2, RPL10, NUDT21, RPL22, NUP188, LRRC1, MRM1, DDX50, MRPL40, RPLP2, KPNA2, GTF3C4, CPSF7, PARK7

Gene list: GPATCH4
G patch domain containing 4.  (NCBI Entrez Gene Database, 54865)
Link: http://www.ncbi.nlm.nih.gov/gene/54865
